Organism: Homo sapiens
Source: Harmonizome dataset GO Biological Process Annotations 2025
Set type: biological process
Association: gene-biological process associations from curated gene annotations
Measurement: association by literature curation

Genes (12):
DCPS, DCP1A, DCP2, NUDT12, PATL2, PNRC2, CNOT7, EDC4, LSM1, DCP1B, PATL1, EDC3

Set: mRNA methylguanosine-cap decapping
Link: http://amigo.geneontology.org/amigo/term/GO:0110156
